# Selenocompound metabolism

Organism: Drosophila melanogaster
Source: FlyEnrichr library KEGG 2019
Set type: genes taking part in a curated pathway

Genes (11):
- MetRS-m (Methionyl-tRNA synthetase, mitochondrial)
- Sps2 (Selenophosphate synthetase 2)
- SecS (Sec synthetase)
- Trxr1 (Thioredoxin reductase 1)
- Sps1 (Selenophosphate synthetase 1)
- Trxr2 (Thioredoxin reductase 2)
- Pstk (Phosphoseryl tRNA kinase)
- Kyat (Kynurenine aminotransferase)
- MetRS (Methionyl-tRNA synthetase)
- Papss (PAPS synthetase)
- Cth (Cystathionine gamma-lyase)
